# PMC10175786-Table4.XLSX-Sheet 1-GSE9750 AND GSE7410 NOT GSE63514 NOT Ferrotosis Genes NR4A2

Organism: Homo sapiens
Source: Enrichr library Rummagene transcription factors
Set type: gene sets mined from supplementary tables of open-access papers
Resource: https://rummagene.com/

Genes (256):
ABCA6, ABI3BP, ACSS3, ADAM20, ADAM8, ADAMTS5, ADRA2A, AGO4, AGTR1, ALDH1A1, AOC3, APOL1, APOL2, AQP1, ARC, ARHGAP6, ARMCX1, ASIC2, ASPA, ATP1A2, AVPR1A, BCHE, BST2, CA3, CCL15,
CCL18, CCL23, CCL3, CCL3L1, CCL3L3, CCN5, CD34, CDH13, CDH19, CDH22, CDH3, CDK5R1, CDX4, CHRNA9, CILP, CKMT2, CLEC1A, COL14A1, COL8A1, COTL1, COX7A1, CPED1, CPQ, CTNNA2, CTSK,
CTSZ, CXCL12, CXCL13, CYP2C18, CYP2C19, CYP2C9, CYP3A43, CYP3A5, DACH1, DCLK1, DCN, DES, DGKB, DIPK2B, DKK3, DKK4, DPT, DSC3, DST, DUSP7, ECM2, EDN2, EDNRA, EMCN, EMP1,
EPHA3, EPHB6, ERCC2, EYA1, F10, FAM107A, FAM149B1, FBLN1, FCGBP, FGF13, FGF7, FGF9, FGFR2, FHL1, FOXF1, FRZB, FXYD1, GAL3ST4, GDAP1L1, GDF15, GFRA2, GIPC2, GJA1, GLDC, GNG11,
GPM6A, GPRASP1, GRIA2, GRIN2A, GRIP2, GRK1, GSTM3, H2BC13, HIGD1A, HLF, HMGB2, HMGB3, HPGDS, HSPB2, HSPB7, ID4, IDO1, IGF1, IL11, ISG15, ISOC1, ITGA3, ITGA8, ITGBL1, ITIH5,
JAM2, KCNB2, KCNMA1, KCNN3, KCTD17, KPNA2, KRT1, KRT18, KRT19, KRT4, KRT7, KRT8, LAD1, LHFPL6, LIPF, LMO3, MAGEH1, MAGOHB, MAP2, MAPK8IP1, MEOX2, MFAP4, MMP1, MUC5B, MXD1,
MYH1, MYL3, MYRIP, NAP1L3, NBEA, NEFM, NPAS1, NR0B1, NR3C2, NRG2, NT5E, OGN, OLFML1, OLFML3, OSR2, P2RX7, P2RY14, PAMR1, PCDHGA3, PCP4, PDE1A, PDE2A, PDGFRB, PDK4, PDZK1IP1,
PDZRN4, PGM5, PHLDA2, PID1, PIK3R1, PLEKHA5, PLK1, PLN, POFUT1, PRKAR2B, PRL, PTGDS, PTGIS, PTPRC, PTPRN2, RAPGEF4, RARRES1, RASGRP1, RASL12, RCAN2, RGN, RGS11, RIT2, ROR1, RPE65,
RPS6KA6, RUNDC3B, RYR3, SATB2, SCN7A, SCUBE2, SDC1, SELENOP, SERPINB5, SERPINF1, SFRP1, SFRP4, SH3BP5, SHC3, SLC31A2, SLC4A2, SLIT2, SLIT3, SLITRK5, SNX19, SOX17, SPARCL1, SPART, SPRR3, SPRY2,
SRPX, SSPN, STK32B, SULT1E1, TACSTD2, TGFBR3, THSD7A, TMEM132A, TNFRSF12A, TPD52L1, TPM3, TRDMT1, TRHDE, TSPYL1, TSPYL5, TSPYL6, TST, TTI1, TUFT1, UBL3, UGT2A3, UNC93A, UST, VSTM4, WARS1,
XYLT1, ZEB2, ZFPM2, ZNF516, ZNF711, ZXDC

Study: PMC10175786, GSE9750, GSE7410, GSE63514
